Diamond-Blackfan anemia 14 with mandibulofacial dysostosis
Homo sapiens, GenCC gene-disease validity submissions

Identifier: MONDO:0010493

Genes (1):
- TSR2 (TSR2 ribosome maturation factor): limited (x-linked, Ambry Genetics); limited (x-linked, Labcorp Genetics (formerly Invitae)) PMID:24942156; limited (x-linked, PanelApp Australia) PMID:24942156
